Organism: Homo sapiens
Source: ChEA3 tissue library, lymphatic
Content: genes co-expressed with the factor in samples of this tissue

Co-expressed genes (300):
ZBTB8B, CYP20A1, RSBN1L, ZNF793, ZNF382, SLC35E3, METTL2B, ZC3H8, SAG, HYPK, GDPGP1, ZBTB8A, TRIM72, RP11-307A17.2, ZNF273, MGAT4C, RP11-2I17.1, LRTOMT, TSPAN10, PCDHA4, CDH7, TRMT9B, FAM227A, AC010287.1, ZFP14,
CRX, ETFBKMT, HUNK, ZNF556, SLC36A2, RP11-44F14.1, CYP27C1, ZNF843, PCDH11X, XPNPEP3, LLNLF-187D8.1, TMEM145, ZNF26, RP11-74M13.4, ZFP42, RIMS2, ZNF844, ZNF283, RP11-354K4.1, UBXN2A, CCDC30, HNRNPA1P54, TMEM239, NANOG, TERB1,
ZNF665, MTCO1P25, OPHN1, LRRC57, CFAP74, ATP1A4, TRIM73, GALR1, KLB, TPH1, ELOCP33, CTD-2521M24.4, CFAP97D1, CIMIP5, GABPB2, TAS2R4, GOSR1, RP11-1016B18.1, ZNF426, HERC2P8, LYRM7, NEK5, RNFT2, HERC2P5, AC016712.1,
MRPS17P1, E2F3P2, ZNF321P, AC019109.1, MPLKIP, C2CD3, GUSBP3, RP11-583F2.1, RP1-296G17.3, GMEB1, CFAP221, MGC2752, DISP2, ADAMTSL3, ZNF791, CA14, KPNA5, RSPH3, ZNF326, ZNF766, RP11-503N18.5, PRRG4, ZNF587, ZNF431, TRMT10B,
ATAD3C, SPATA31A7, ZNF70, IGHVII-30-43, CFAP107, GPATCH1, FGF22, RBM22P2, AC009967.3, RP11-809N15.3, P2RX5-TAX1BP3, RP11-382D8.5, C2orf68, HAP1, KIAA1958, RP11-339B9.1, CCNB3P1, GRK4, KCNK12, RP11-566K19.12, CDV3P1, MARVELD3, CNOT4, KCNA7, HDIP1,
CTC-539A10.7, TCEANC2, RSF1, OR51E2, PALS2, LRRFIP1P1, ASB3, PPIL6, RP11-209M4.1, AP002962.1, RPGRIP1L, GTF2IRD2, YWHAQP5, RP11-347C12.3, AC012454.4, BCL11A, LPAR4, ZNF225, AL354828.1, SPINK9, AC073065.3, HMGB1P39, RAD51B, MPV17L, RP11-617J18.1,
PMCHL1, ZNF554, LDHBP1, RP1-34L19.1, MTRFR, DZANK1, RHBG, NOS1, PCDHGB6, SHISA9, RP4-569D19.5, MAST1, SYCP1, SLC15A1, MTFMT, RP11-270M14.1, KLHL33, BNIP3P37, MTND2P12, RP11-365F18.3, UGT2A1, CTD-3105H18.14, CACNG8, RP11-346I3.2, RIPPLY3,
RP13-93L13.2, PPP5D1P, KRABD2, L2HGDH, ZNF667, TTC19, BEND2, ARID4B, PCDHA9, STAG3L2, AC010886.2, ZNF570, AL353898.1, TUT4, RSKR, CHST6, TUBD1, METTL21A, COX6B2, DDX50P1, RP5-994D16.11, RPS6P20, OLA1P3, TCTN1, LINC03042,
KRABD5, RP11-331G2.6, CTD-2206N4.4, LPO, RP11-1348G14.1, RP11-208P4.1, TMEM236, AC074019.2, RP11-586D19.1, GSG1, LRAT, RP11-613M10.9, FAAP24, SLC28A2, PLA2G2C, ZNF136, CDHR4, NRDE2, VPS53, BNIP3P28, FOXL2NB, ZNF257, ATP1B4, PGBD4, PROSER3,
SLC19A4P, AC008686.1, CCDC122, RP11-310N16.1, TSSC2, LRRC36, PDE6A, RASEF, IFT22, RP11-804M7.1, ANKRD36B, CSPG4P12, RP11-44M6.3, SLC16A7, RP11-542E6.3, ATXN2, B3GNT6, BSND, MS4A10, TERF1, HMGB1P21, STMND1, MIPOL1, RP11-77H9.1, POLR3K,
CCDC90B, SH2D3A, ZNF674, LRRD1, LCTL, PDE11A, FRRS1L, RP3-340H11.2, PCDHA10, KIF6, ZFP82, LIN28A, CICP27, ATG10, SPATA33, RAD9A, SDR42E1, MYT1L, AC110926.4, FKBP9P1, ENSAP1, AL590235.1, RAD51D, XXBAC-BCX105G6.12, UQCRHL,
POU5F1B, YAF2, SLX4IP, SACK1F, ZNF850, RPS20P22, FUT9, C17orf75, DNAAF6, ACBD7, GATC, PRR19, CEP126, ZKSCAN3, RPL21P135, RP11-820K3.2, ZNF506, EXOSC6, AGO3, AC005281.1, RPS2P45, EFCAB5, IGHVII-44-3, CYP4F8, CNNM2

Transcription factor: ZNF713 (zinc finger protein 713)
